Organism: Candida albicans SC5314
Source: Gene Ontology annotations
Aspect: biological process
Evidence codes: ISS sequence or structural similarity

Genes annotated directly (1):
- AGM1 (phosphoacetylglucosamine mutase): acts upstream of or within, ISS PMID:11004509

GO term: N-acetylglucosamine biosynthetic process
The chemical reactions and pathways resulting in the formation of N-acetylglucosamine. The D isomer is a common structural unit of glycoproteins in plants, bacteria and animals; it is often the terminal sugar of an oligosaccharide group of a glycoprotein.
Identifier: GO:0006045
Synonyms: N-acetylglucosamine anabolism; N-acetylglucosamine biosynthesis; N-acetylglucosamine formation; N-acetylglucosamine synthesis
Parent terms: is a N-acetylglucosamine metabolic process; is a glucosamine-containing compound biosynthetic process
